angiotensin-activated signaling pathway
Canis lupus familiaris, Gene Ontology annotations

A G protein-coupled receptor signaling pathway initiated by angiotensin II binding to its receptor on the surface of a target cell, and ending with the regulation of a downstream cellular process, e.g. transcription.

Identifier: GO:0038166
Synonyms: angiotensin II-mediated signaling pathway; angiotensin receptor signaling pathway
Parent terms: is a G protein-coupled receptor signaling pathway; part of cellular response to angiotensin
Child terms with annotated genes: phospholipase C-activating angiotensin-activated signaling pathway (2)
Aspect: biological process
Evidence codes: IBA biological aspect of ancestor; IEA electronic annotation

Genes annotated directly (2):
- AGT (angiotensinogen): involved in, IBA; IEA
- AGTR1 (angiotensin II receptor type 1): involved in, IBA; IEA

Genes annotated directly: involved in, IEA (6):
- ACE (angiotensin I converting enzyme)
- AGTR2 (angiotensin II receptor type 2)
- AHCYL1 (adenosylhomocysteinase like 1)
- CAMK2A (calcium/calmodulin dependent protein kinase II alpha)
- CAV1 (caveolin 1)
- MAS1 (MAS1 proto-oncogene, G protein-coupled receptor)

Further genes annotated to more specific terms (1):
ACTN2
